Disease: Leber congenital amaurosis 1
Species: Homo sapiens
Database: Rat Genome Database disease ontology annotations
Description: A Leber congenital amaurosis characterized by severe cone-rod dystrophy with photophobia, high hyperopia, and poor but stable vision with no visual improvement and that has material basis in mutation in the GUCY2D gene on chromosome 17p13.
Identifier: DOID:0110078
Synonyms: amaurosis congenita of Leber I; amaurosis congenita of Leber, type 1; CRB; LCA1; Leber congenital amaurosis, type 1
Parent terms: is a autosomal recessive disease; is a Leber congenital amaurosis
Evidence codes: EXP inferred from experiment; IAGP association of genotype and phenotype; ISS sequence or structural similarity

Genes annotated directly (9):
- AIPL1 (AIP like 1 HSP90 co-chaperone): IAGP from ClinVar PMID:10873396
- CRB1 (crumbs cell polarity complex component 1): IAGP from ClinVar; IAGP from ClinVar PMID:10508521; IAGP from ClinVar PMID:12700176; 3 more
- CRX (cone-rod homeobox): IAGP from ClinVar PMID:28492532
- GUCY2D (guanylate cyclase 2D, retinal): EXP from CTD; IAGP from ClinVar; IAGP from OMIM; 20 more
- LCA5 (lebercilin LCA5): IAGP from ClinVar PMID:17576681
- LRAT (lecithin retinol acyltransferase): IAGP from ClinVar PMID:25324289; IAGP from ClinVar PMID:25472526; IAGP from ClinVar PMID:25741868
- PROM1 (prominin 1): IAGP from ClinVar PMID:17605048; IAGP from ClinVar PMID:25741868
- RPGRIP1 (RPGR interacting protein 1): IAGP from ClinVar PMID:17576681; IAGP from ClinVar PMID:28492532
- TULP1 (TUB like protein 1): IAGP from ClinVar PMID:17620573; IAGP from ClinVar PMID:21792230; IAGP from ClinVar PMID:25741868; 1 more
